Module: M14.32
Species: Homo sapiens
Database: BloodGen3 blood transcription modules
Module aggregate: A26
Method: co-expression across 16 blood transcriptome conditions

Genes (22):
CD48, TMEM60, VPS29, TMA7, COXFA4, LOC645058, HIGD1A, CHCHD1, CRADD, GSKIP, NDUFB6, COX7A2, TAF10, CGRRF1, STARD3NL, RHEB, CRIPT, FKBP1A, CIAO2A, LSM1, LAMTOR1, GSTO1
